Organism: Danio rerio
Source: ZFIN single-gene phenotypes, by affected structure or process
Aspect: zebrafish anatomy

Genes whose perturbation gives this phenotype (2):
- epha4a (eph receptor A4a): (myelin sheath increased amount) zf2140Tg + MO3-epha4a ZDB-PUB-180120-10; (increased width) zf2140Tg + MO3-epha4a ZDB-PUB-180120-10
- epha4b (eph receptor A4b): (increased width) zf2140Tg + MO1-epha4b ZDB-PUB-180120-10; (myelin sheath increased amount) zf2140Tg + MO1-epha4b ZDB-PUB-180120-10

Phenotype: dorsal funiculus
Identifier: ZFA:0000501
Synonyms: funiculus dorsalis
Parent terms: is a anatomical entity; is a multi-tissue structure; part of spinal cord
